SUV39H1 (Homo sapiens): relations recorded in MSigDB transcription factor motif sets

SUV39H1 has its expression controlled by CEBPA; E2F1; E2F4; GABPA; GABPB2; GATA1; MAZ; RB1; SP1; TFDP1; TFDP2.